Organism: Mus musculus (genes given as human orthologs)
Source: Harmonizome dataset MPO Gene-Phenotype Associations
Set type: phenotype
Association: gene-phenotype associations from phenotyping studies of knockout mice
Measurement: association by various assays depending on phenotype

Genes (8):
ACP2, AP3B1, CLCN7, GUSB, LGMN, LYST, NEU1, RAB8A

Set: accumulation of giant lysosomes in kidney/renal tubule cells
buildup of contents in lysosomes in cells of the kidney tubules (Mammalian Phenotype Ontology, MP_0005060)
Link: http://www.informatics.jax.org/searches/Phat.cgi?id=MP:0005060
